decreased transcription from CDRE promoter in response to calcium ion
Schizosaccharomyces pombe, PomBase single-locus phenotype annotations

A cellular process phenotype observed in the vegetative growth phase of the life cycle in which transcription from a calcineurin-dependent response element (CDRE)-containing promoter is decreased following a calcium ion stimulus.

Identifier: FYPO:0004452
Synonyms: decreased transcription from CDRE promoter in response to calcium ion during vegetative growth; reduced transcription from CDRE promoter in response to calcium ion
Parent terms: is a decreased transcription from RNA polymerase II promoter during vegetative growth

Genes whose perturbation gives this phenotype (1):
- cmk1 (calcium/calmodulin-dependent protein kinase Cmk1): cmk1+ (wild_type, Overexpression, reporter gene assay) PMID:25081204
